piRNA binding
Canis lupus familiaris, Gene Ontology annotations

Binding to a piRNA, a Piwi-associated RNA, a 24- to 30-nucleotide RNA derived from repeat or complex DNA sequence elements and processed by a Dicer-independent mechanism.

Identifier: GO:0034584
Synonyms: Piwi-associated RNA binding
Parent terms: is a regulatory RNA binding
Aspect: molecular function
Evidence codes: IBA biological aspect of ancestor; IEA electronic annotation

Genes annotated directly (5):
- CNOT7 (CCR4-NOT transcription complex subunit 7): enables, IEA
- LOC486307 (piwi-like protein 1): enables, IBA
- PIWIL1 (piwi like RNA-mediated gene silencing 1): enables, IBA; IEA
- PIWIL2 (piwi like RNA-mediated gene silencing 2): enables, IBA; IEA
- PIWIL4 (piwi like RNA-mediated gene silencing 4): enables, IBA; IEA
